Organism: Gallus gallus
Source: miEAA, miRBase Seed family mature

microRNAs (1):
gga-miR-12275-5p

microRNA set: GCGUUCU
